Curated Gene Ontology annotations of one organism
Evidence codes: ISS sequence or structural similarity

NADH dehydrogenase (ubiquinone) activity (molecular function, GO:0008137)
- MT-ND4L (NADH-ubiquinone oxidoreductase chain 4L): enables, ISS

mitochondrial inner membrane (cellular component, GO:0005743)
- MT-CYB (Cytochrome b): located in, ISS
- MT-ND4L: located in, ISS

respiratory chain complex I (cellular component, GO:0045271)
- MT-ND4L: part of, ISS

Organism: Bradypus tridactylus
